# p38 MAPK Signaling Pathway Mus musculus WP350

Organism: Mus musculus
Source: Enrichr library WikiPathways 2016
Set type: genes taking part in a curated pathway
Resource: http://www.wikipathways.org/index.php/Download_Pathways

Genes (32):
Rps6ka5, Grb2, Max, Mapkapk5, Map3k1, Rac1, Daxx, Hspb1, Rasgrf1, Atf2, Map2k4, Hmgn1, Tradd, Map3k9, Ddit3, Mapkapk2, Stat1, Shc1, Mef2d, Tgfb2, Ripk1, Traf2, Creb1, Map2k6, Pla2g4a,
Hras, Tgfbr1, Myc, Elk1, Mknk1, Mapk14, Map3k5
